GO term: T follicular helper cell differentiation
Species: Mus musculus
Database: Gene Ontology annotations
Description: The process in which a relatively unspecialized T cell acquires specialized features of a mature T follicular helper cell.
Identifier: GO:0061470
Synonyms: T-helper follicular cell differentiation
Parent terms: is a T-helper cell differentiation; is a exhausted T cell differentiation
Aspect: biological process
Evidence codes: IDA direct assay; IEA electronic annotation; IGI genetic interaction; IMP mutant phenotype; ISO sequence orthology

Genes annotated directly (11):
- Ascl2 (achaete-scute family bHLH transcription factor 2): involved in, IMP PMID:24463518
- Foxp1 (forkhead box P1): involved in, IDA PMID:24859450
- Gpr183 (G protein-coupled receptor 183): involved in, IMP PMID:27147029
- Icos (inducible T cell co-stimulator): acts upstream of or within, ISO | involved in, IEA; ISO
- Icosl (icos ligand): involved in, ISO
- Il21 (interleukin 21): involved in, IMP PMID:23045607
- Il6 (interleukin 6): involved in, IMP PMID:23045607
- Pik3r1 (phosphoinositide-3-kinase regulatory subunit 1): involved in, IEA; ISO
- Rc3h1 (RING CCCH (C3H) domains 1): acts upstream of or within, IGI with Rc3h2 PMID:23583643 | involved in, IEA
- Rc3h2 (ring finger and CCCH-type zinc finger domains 2): acts upstream of or within, IGI with Rc3h1 PMID:23583643 | involved in, IEA
- Tbk1 (TANK-binding kinase 1): involved in, IEA; ISO
